Organism: Homo sapiens
Source: Alliance of Genome Resources disease annotations
Evidence codes: IAGP association of genotype and phenotype; IEA electronic annotation

Associated genes (3):
- CLRN2 (clarin 2): implicated via orthology, IEA based on clrn2 (Dre)
- ATP6V1B1 (ATPase H+ transporting V1 subunit B1): implicated via orthology, IEA based on Atp6v1b1 (Mmu)
- CDH23 (cadherin related 23): implicated, IAGP PMID:17850630

Further genes annotated to more specific terms (90):
ROR1, MET, MYO7A, AFG2B, EPS8, SLC26A5, GIPC3, KCNJ10, SLC26A4, SYNE4, GRXCR2, HGF, COCH, TMTC4, GPR156, STRC, USH1C, STX4, TOMT, OTOA, CLDN9, GAS2, EPS8L2, CABP2, CDC14A,
COL11A2, DCDC2, SERPINB6, TRIOBP, ELMOD3, TMEM132E, ESPN, GAB1, CEACAM16, MYO6, LHFPL4, OTOGL, SPNS2, CLDN14, MPZL2, GRB2, PTPRQ, RIPOR2, TECTA, TBC1D24, CDC14B, PCDH15, CIB2, OTOF, PKHD1L1,
TMPRSS3, STRCP1, MYO15A, LHFPL5, LHFPL3, TMIE, RDX, LOXHD1, WBP2, PNPT1, GJB6, FOXI1, GRXCR1, PJVK, CLIC5, PPIP5K2, ESRP1, LRTOMT, TSPEAR, WHRN, ESPNL, BDP1, GJB2, MYO3A, MARVELD2,
NARS2, TMC1, TPRN, CDC14C, MINAR2, S1PR2, GRAP, MSRB3, ILDR1, ESRRB, GJB3, ADCY1, OTOG, KARS1, PDZD7

Disease: autosomal recessive nonsyndromic deafness
A nonsyndromic deafness characterized by an autosomal recessive inheritance mode.
Identifier: DOID:0050565
Synonyms: autosomal recessive deafness; AUTOSOMAL RECESSIVE NON-SYNDROMIC SENSORINEURAL DEAFNESS TYPE DFNB; NON-SYNDROMIC AUTOSOMAL RECESSIVE HEARING LOSS
Parent terms: is a nonsyndromic deafness; is a autosomal recessive disease; is a sensorineural hearing loss
Child terms with annotated genes: autosomal recessive nonsyndromic deafness 125 (1); autosomal recessive nonsyndromic deafness 122 (1); autosomal recessive nonsyndromic deafness 123 (1); autosomal recessive nonsyndromic deafness 117 (1); autosomal recessive nonsyndromic deafness 119 (1); autosomal recessive nonsyndromic deafness 120 (1); autosomal recessive nonsyndromic deafness 121 (1); autosomal recessive nonsyndromic deafness 124 (1); autosomal recessive nonsyndromic deafness 106 (1); autosomal recessive nonsyndromic deafness 107 (1); autosomal recessive nonsyndromic deafness 108 (1); autosomal recessive nonsyndromic deafness 101 (1); autosomal recessive nonsyndromic deafness 102 (1); autosomal recessive nonsyndromic deafness 103 (1); autosomal recessive nonsyndromic deafness 104 (1); autosomal recessive nonsyndromic deafness 12 (1); autosomal recessive nonsyndromic deafness 15 (1); autosomal recessive nonsyndromic deafness 16 (2); autosomal recessive nonsyndromic deafness 18A (1); autosomal recessive nonsyndromic deafness 18B (1); autosomal recessive nonsyndromic deafness 1A (3); autosomal recessive nonsyndromic deafness 1B (1); autosomal recessive nonsyndromic deafness 2 (1); autosomal recessive nonsyndromic deafness 21 (1); autosomal recessive nonsyndromic deafness 22 (1); autosomal recessive nonsyndromic deafness 23 (1); autosomal recessive nonsyndromic deafness 24 (1); autosomal recessive nonsyndromic deafness 25 (1); autosomal recessive nonsyndromic deafness 26 (1); autosomal recessive nonsyndromic deafness 28 (1); autosomal recessive nonsyndromic deafness 29 (1); autosomal recessive nonsyndromic deafness 3 (1); autosomal recessive nonsyndromic deafness 30 (1); autosomal recessive nonsyndromic deafness 31 (1); autosomal recessive nonsyndromic deafness 32 (3); autosomal recessive nonsyndromic deafness 35 (1); autosomal recessive nonsyndromic deafness 36 (2); autosomal recessive nonsyndromic deafness 37 (1); autosomal recessive nonsyndromic deafness 39 (1); autosomal recessive nonsyndromic deafness 4 (3); autosomal recessive nonsyndromic deafness 42 (1); autosomal recessive nonsyndromic deafness 44 (1); autosomal recessive nonsyndromic deafness 48 (1); autosomal recessive nonsyndromic deafness 49 (1); autosomal recessive nonsyndromic deafness 53 (1); autosomal recessive nonsyndromic deafness 59 (1); autosomal recessive nonsyndromic deafness 6 (1); autosomal recessive nonsyndromic deafness 61 (1); autosomal recessive nonsyndromic deafness 63 (2); autosomal recessive nonsyndromic deafness 66 (1); autosomal recessive nonsyndromic deafness 67 (3); autosomal recessive nonsyndromic deafness 68 (1); autosomal recessive nonsyndromic deafness 7 (1); autosomal recessive nonsyndromic deafness 70 (1); autosomal recessive nonsyndromic deafness 74 (1); autosomal recessive nonsyndromic deafness 76 (1); autosomal recessive nonsyndromic deafness 77 (1); autosomal recessive nonsyndromic deafness 79 (1); autosomal recessive nonsyndromic deafness 8 (1); autosomal recessive nonsyndromic deafness 84A (1)
